PMC7916890 F2
Homo sapiens, Enrichr library PFOCR Pathways 2023

Study: PMC7916890
Set type: genes read from a pathway figure of a published paper
Resource: https://pfocr.wikipathways.org/

Genes (11):
FLCN, RHEB, NPRL3, WDR59, SLC38A9, KICS2, SZT2, NPRL2, MIOS, WDR24, SEC13
